Organism: Rattus norvegicus
Source: Alliance of Genome Resources disease annotations
Evidence codes: IEA electronic annotation

Associated genes (12):
- Cd274 (CD274 molecule): marker via orthology, IEA based on CD274 (Hsa)
- Foxp3 (forkhead box P3): implicated via orthology, IEA based on FOXP3 (Hsa)
- Kir3dl1 (killer cell immunoglobulin like receptor, three Ig domains and long cytoplasmic tail 1): implicated via orthology, IEA based on KIR2DS1 (Hsa), KIR2DS5 (Hsa), KIR3DS1 (Hsa)
- Nlrp1a (NLR family, pyrin domain containing 1A): implicated via orthology, IEA based on NLRP1 (Hsa)
- Nlrp1b (NLR family, pyrin domain containing 1B): implicated via orthology, IEA based on NLRP1 (Hsa)
- Nlrp3 (NLR family, pyrin domain containing 3): marker via orthology, IEA based on NLRP3 (Hsa)
- Pdcd1 (programmed cell death 1): marker via orthology, IEA based on PDCD1 (Hsa)
- RT1-B (RT1 class II, locus B): implicated via orthology, IEA based on HLA-DQB1 (Hsa)
- RT1-Bb (RT1 class II, locus Bb): implicated via orthology, IEA based on HLA-DQB1 (Hsa)
- RT1-Db1 (RT1 class II, locus Db1): implicated via orthology, IEA based on HLA-DRB1 (Hsa)
- RT1-Db2 (RT1 class II, locus Db2): implicated via orthology, IEA based on HLA-DRB1 (Hsa)
- Tap1 (transporter 1, ATP binding cassette subfamily B member): implicated via orthology, IEA based on TAP1 (Hsa)

Disease: recurrent respiratory papillomatosis
A respiratory system benign neoplasm that is characterized by recurrent wart-like growths on the surface of the larynx, trachea, or lungs, commonly caused by human papillomavirus types 6 and 11.
Identifier: DOID:0081463
Synonyms: congenital juvenile recurrent respiratory papillomatosis; JRRP; juvenile laryngeal papilloma; Juvenile-onset recurrent respiratory papillomatosis; Laryngeal papilloma, recurrent; Recurrent Respiratory Papillomatosis
Parent terms: is a respiratory system benign neoplasm; is a Human papillomavirus infectious disease; is a papilloma; is a Respiratory Tract Infections
